TE-9
Homo sapiens, Harmonizome dataset Sanger Dependency Map Cancer Cell Line Proteomics

cell line derived from Esophageal Squamous Cell Carcinoma Metastasis (Cell Model Passports, SIDM00325)

Link: https://cellmodelpassports.sanger.ac.uk/passports/SIDM00325
Set type: cell line
Association: gene-cell line associations by differential expression of genes across cell lines
Measurement: protein expression by mass spectrometry

Higher abundance (96):
AAAS, AATF, AGAP3, AHCTF1, AKAP6, ANK1, ANKHD1, ASB7, BEX4, CEP295NL, CLPB, COG6, CTDSPL2, D2HGDH, DDX24, DDX60, DKC1, EBP, EHMT2, ELF1, ENPP4, GAR1, GIT2, GK, GLYR1,
GNL2, HS1BP3, KCTD1, KHK, KRR1, KRT10, KRT14, KRT17, KRT5, LAMB3, LEMD3, LIG1, LMNB2, LRRC8A, MED20, MPDU1, MRI1, MTR, MYBBP1A, MYO1B, NAT10, NEO1, NGDN, NOL10, NOL11,
NOP10, NOP56, NOP58, NSA2, NUMA1, NUP107, NUP133, NUP153, NUP205, NUP35, NUP37, NUP88, NUP93, NUP98, OXA1L, PHIP, PIN4, PPFIA1, QDPR, RAB33B, RANBP2, RBM14, RBM34, RDH11, RPL36AP9,
RRP15, RRP8, SARDH, SLC25A4, SLC3A2, SLTM, SMAD3, SMPD1, SNORA49, SRGAP2, SUN1, SYAP1, TATDN1, TCOF1, TIMM44, TMEM167A, TOP2A, TRABD, UBN1, WDR43, XPO7

Lower abundance (98):
ARFGAP1, ARHGDIA, BMI1, BTF3, BUB3, CABP7, CAPRIN1, CCAR1, CDCA7L, CDV3, CLTA, CNOT2, COPS5, CPSF6, CSRP1, CUTA, DDX42, DNAJC8, DYNLT1, EIF1, EIF3D, EIF4B, EWSR1, FDPS, FKBP3,
FOXK2, FUBP1, FUS, GAPDH, GMFB, GTF2F1, GXYLT1, HDGF, HPRT1, IAH1, KHSRP, LASP1, LOC100418640, LUC7L2, LUC7L3, MAFK, MCDR3, MEAF6, NACA2, NAPA, NME1, NUDT21, PA2G4, PDS5A, PEBP1,
PFAS, POLD3, PPIA, PPP1CB, PSMA1, PSMA2, PSMA3, PSMA4, PSMA5, PSMA6, PSMA7, PSMB2, PSMB3, PSMB4, PSMB6, PSMB7, PSMC4, PUF60, RELA, RNMT, RPLP2, RPS20, RPSA, RRN3, RTCB,
SAP30BP, SEC24C, SERBP1, SLC30A9, SMAD4, SNRNP70, SNRPA, SNX27, SRSF11, SSB, TAF15, TMEM115, TMF1, TPI1, TRC-GCA13-1, TRMT1L, UBAP2L, UFC1, VPS4A, XRCC1, YWHAH, ZNF207, ZNF598
